# oxidoreductase activity, acting on paired donors, with incorporation or reduction of molecular oxygen

Organism: Bos taurus
Source: Gene Ontology annotations
Aspect: molecular function
Evidence codes: IEA electronic annotation

Catalysis of an oxidation-reduction (redox) reaction in which hydrogen or electrons are transferred from each of two donors, and molecular oxygen is reduced or incorporated into a donor.

Genes annotated directly: enables, IEA (87):
- F1MU47
- P3H1 (prolyl 3-hydroxylase 1)
- LOC511936 (cytochrome P450, family 2, subfamily J)
- LOC100295883 (cytochrome P450 4F3)
- LOC787628 (cytochrome P450 11B1, mitochondrial)
- CYP2C88 (cytochrome P450 family 2 subfamily C member 88)
- P4HA2 (prolyl 4-hydroxylase subunit alpha 2)
- OGFOD1 (2-oxoglutarate and iron dependent oxygenase domain containing 1)
- A0A3Q1MAI6
- CYP11B1 (cytochrome P450, subfamily XI B, polypeptide 1)
- PTGS2 (prostaglandin-endoperoxide synthase 2)
- CYP11A1 (cytochrome P450 family 11 subfamily A member 1)
- CYP46A1 (cytochrome P450 family 46 subfamily A member 1)
- PTGIS (prostaglandin I2 synthase)
- CYP24A1 (cytochrome P450 family 24 subfamily A member 1)
- CYP2B6 (cytochrome P450 family 2 subfamily B member 6)
- CYP19A1 (cytochrome P450 family 19 subfamily A member 1)
- CYP2C87 (cytochrome P450 family 2 subfamily C member 87)
- TBXAS1 (thromboxane A synthase 1)
- CYP26C1 (cytochrome P450 family 26 subfamily C member 1)
- CYP27A1 (cytochrome P450 family 27 subfamily A member 1)
- CYP39A1 (cytochrome P450 family 39 subfamily A member 1)
- LOC507615 (cytochrome P450, family 4, subfamily F, polypeptide 2)
- CYP4A11 (cytochrome P450, family 4, subfamily A, polypeptide 11)
- EGLN2 (egl-9 family hypoxia inducible factor 2)
- CYP4A59 (cytochrome P450 family 4 subfamily A member 59)
- CYP51A1 (cytochrome P450 family 51 subfamily A member 1)
- EGLN3 (egl-9 family hypoxia inducible factor 3)
- LOC507016 (cytochrome P450, family 4, subfamily F, polypeptide 2)
- CYP2W1 (cytochrome P450 family 2 subfamily W member 1)
- LOC521656 (cytochrome P450, family 2, subfamily J)
- P4HA3 (prolyl 4-hydroxylase subunit alpha 3)
- CYP3A28 (cytochrome P450 family 3 subfamily A member 28)
- CYP2F1 (cytochrome P450 family 2 subfamily F member 1)
- CYP2C85 (cytochrome P450 family 2 subfamily C member 85)
- CYP2J30 (cytochrome P450 family 2 subfamily J member 30)
- CYP1A2 (cytochrome P450 family 1 subfamily A member 2)
- CYP2S1 (cytochrome P450 family 2 subfamily S member 1)
- CYP26B1 (cytochrome P450 family 26 subfamily B member 1)
- CYP2C23 (cytochrome P450 family 2 subfamily C member 23)
- CYP21A2 (cytochrome P450 family 21 subfamily A member 2)
- CYP4A22 (cytochrome P450, family 4, subfamily A, polypeptide 22)
- COQ6 (coenzyme Q6, monooxygenase)
- CYP2C89 (cytochrome P450 family 2 subfamily C member 89)
- PLOD1 (procollagen-lysine,2-oxoglutarate 5-dioxygenase 1)
- CYP2A13 (cytochrome P450 family 2 subfamily A member 13)
- CYP3A76 (cytochrome P450 family 3 subfamily A member 76)
- CYP1B1 (cytochrome P450 family 1 subfamily B member 1)
- CYP4F22 (cytochrome P450 family 4 subfamily F member 22)
- CYP4F47 (cytochrome P450 family 4 subfamily F member 47)
- CYP8B1 (cytochrome P450 family 8 subfamily B member 1)
- LOC534967 (leukotriene-B(4) omega-hydroxylase 2-like)
- CYP1A1 (cytochrome P450 family 1 subfamily A member 1)
- CYP2E1 (cytochrome P450 family 2 subfamily E member 1)
- CYP2B39 (cytochrome P450 family 2 subfamily B member 39)
- CYP2C90 (cytochrome P450 family 2 subfamily C member 90)
- OGFOD2 (2-oxoglutarate and iron dependent oxygenase domain containing 2)
- CYP3A24 (cytochrome P450 family 3 subfamily A member 24)
- P3H3 (prolyl 3-hydroxylase 3)
- PLOD3 (procollagen-lysine,2-oxoglutarate 5-dioxygenase 3)
- CYP27B1 (cytochrome P450 family 27 subfamily B member 1)
- P3H2 (prolyl 3-hydroxylase 2)
- CYP2D43 (cytochrome P450 family 2 subfamily D member 43)
- CYP7A1 (cytochrome P450 family 7 subfamily A member 1)
- OGFOD3 (2-oxoglutarate and iron dependent oxygenase domain containing 3)
- P4HTM (prolyl 4-hydroxylase, transmembrane)
- CYP20A1 (cytochrome P450 family 20 subfamily A member 1)
- A0A3Q1LKR1
- CYP27C1 (cytochrome P450 family 27 subfamily C member 1)
- CYP4B1 (cytochrome P450 family 4 subfamily B member 1)
- LOC132342070 (steroid 17-alpha-hydroxylase/17,20 lyase)
- CYP17A1 (cytochrome P450 family 17 subfamily A member 1)
- CYP2U1 (cytochrome P450 family 2 subfamily U member 1)
- P4HA1 (prolyl 4-hydroxylase subunit alpha 1)
- E1B8U6
- CYP4V2 (cytochrome P450 family 4 subfamily V member 2)
- CYP26A1 (cytochrome P450 family 26 subfamily A member 1)
- CYP4X1 (cytochrome P450 family 4 subfamily X member 1)
- G3X6I9
- LOC530929 (cytochrome P450, family 2, subfamily J)
- CYP2R1 (cytochrome P450 family 2 subfamily R member 1)
- CYP7B1 (cytochrome P450 family 7 subfamily B member 1)
- PLOD2 (procollagen-lysine,2-oxoglutarate 5-dioxygenase 2)
- CYP2D6 (cytochrome P450 family 2 subfamily D member 6)
- CYP2C282 (cytochrome P450 family 2 subfamily C member 282)
- CYP2C281 (cytochrome P450 family 2 subfamily C member 281)
- EGLN1 (egl-9 family hypoxia inducible factor 1)

Further genes annotated to more specific terms (102):
20ALPHA-HSD A0A3Q1NDB1 A0ABI0NQ98 AGMO AKR1C3 AKR1C4 AKR1D1 ALKBH1 ALKBH2 ALKBH3 ALKBH4 ALKBH5 ALKBH6 ALKBH7 ALKBH8 ASPH BBOX1 CMAH COQ7 DBH DEGS1 DEGS2 DOHH F1MV05 FA2H
FADS2 FADS3 FADS6 FMO1 FMO2 FMO3 FMO4 FMO5 FTO HIF1AN HMOX1 HMOX2 HR HSPBAP1 JMJD4 JMJD6 JMJD7 KDM1A KDM1B KDM2A KDM2B KDM3A KDM3B KDM4A KDM4B
KDM4C KDM5A KDM5B KDM5C KDM6A KDM6B KDM7A KDM8 KMO LOC100140223 LOC132342107 LOC132344466 LOC506594 LOC517828 LOC524768 METTL3 MICAL1 MICAL2 MICAL3 MOXD1 NOS1 NOS2 NOS3 P22779 P4HB
PAH PAM PCBD1 PEDS1 PHF8 PHYH PHYHD1 PTGS1 RAD23A RAD23B RIOX1 RIOX2 RSBN1 SCD SCD5 SQLE TET1 TET2 TET3 TH TMLHE TPH1 TPH2 TPO TYR
TYRP1 TYW5

Identifier: GO:0016705
Parent terms: is a oxidoreductase activity
Child terms with annotated genes: prostaglandin-endoperoxide synthase activity (2); steroid 7-alpha-hydroxylase activity (3); arachidonate monooxygenase activity (6); retinoic acid 4-hydroxylase activity (4); 25-hydroxycholecalciferol-24-hydroxylase activity (1); 2-oxoglutarate-dependent dioxygenase activity (66); oxidoreductase activity, acting on paired donors, with incorporation or reduction of molecular oxygen, NAD(P)H as one donor, and incorporation of one atom of oxygen (24); oxidoreductase activity, acting on paired donors, with incorporation or reduction of molecular oxygen, reduced flavin or flavoprotein as one donor, and incorporation of one atom of oxygen (51); oxidoreductase activity, acting on paired donors, with incorporation or reduction of molecular oxygen, reduced iron-sulfur protein as one donor, and incorporation of one atom of oxygen (7); oxidoreductase activity, acting on paired donors, with incorporation or reduction of molecular oxygen, reduced pteridine as one donor, and incorporation of one atom of oxygen (6); oxidoreductase activity, acting on paired donors, with incorporation or reduction of molecular oxygen, reduced ascorbate as one donor, and incorporation of one atom of oxygen (4); oxidoreductase activity, acting on paired donors, with incorporation or reduction of molecular oxygen, another compound as one donor, and incorporation of one atom of oxygen (6); oxidoreductase activity, acting on paired donors, with oxidation of a pair of donors resulting in the reduction of molecular oxygen to two molecules of water (9); deoxyhypusine monooxygenase activity (1); all-trans retinol 3,4-desaturase activity (1); all-trans retinal 3,4-desaturase activity (1); all-trans retinoic acid 3,4-desaturase activity (1); FAD-dependent H3K4me/H3K4me3 demethylase activity (2); halogenase activity (1)
